Relations of Homo sapiens WDR5B in curated interaction databases, through Pathway Commons

WDR5B interacts with ACACB (BioGRID) [PMID 37689310]; ARHGEF1 (BioGRID) [PMID 33961781]; ASH2L (IntAct) [PMID 16603732]; ATP13A2 (IntAct/BioGRID) [PMID 22645275]; BAG5 (BioGRID) [PMID 33961781]; CAMK2B (BioGRID) [PMID 33961781]; CCT2 (IntAct/BioGRID) [PMID 28514442, 33961781, 37689310]; CCT3 (IntAct/BioGRID) [PMID 28514442, 33961781]; CCT4 (IntAct/BioGRID) [PMID 28514442, 33961781]; CCT6A (IntAct/BioGRID) [PMID 28514442, 33961781]; CCT6B (IntAct/BioGRID) [PMID 28514442, 33961781]; CCT7 (IntAct/BioGRID) [PMID 28514442]; CFTR (IntAct) [PMID 35156780]; CLTCL1 (IntAct/BioGRID) [PMID 28514442, 33961781]; CUL4A (IntAct/BioGRID) [PMID 17041588]; CUL4B (IntAct/BioGRID) [PMID 17041588]; DCAF4 (BioGRID) [PMID 30945288]; DCD (BioGRID) [PMID 37689310]; DDB1 (IntAct) [PMID 17041588]; DDX39A (BioGRID) [PMID 32393512]; DSP (BioGRID) [PMID 37689310]; ESR1 (IntAct) [PMID 16603732]; FLNA (BioGRID) [PMID 37689310]; FTSJ1 (BioGRID) [PMID 33961781]; GPIHBP1 (BioGRID) [PMID 33961781].
WDR5B interacts with GRWD1 (IntAct) [PMID 17041588]; HSF2 (IntAct/BioGRID) [PMID 28514442, 33961781]; HSPA8 (BioGRID) [PMID 33961781]; KMT2D (IntAct) [PMID 16603732]; MAGED4 (BioGRID) [PMID 33961781]; MAGED4B (BioGRID) [PMID 33961781]; NUDC (BioGRID) [PMID 37689310]; NUDT9 (IntAct/BioGRID) [PMID 28514442, 33961781]; ONECUT1 (BIND) [PMID 14988562]; PI4K2B (BioGRID) [PMID 33961781]; PPL (BioGRID) [PMID 37689310]; PRDX4 (BioGRID) [PMID 37689310]; RBBP5 (IntAct) [PMID 16603732]; RECQL4 (BioGRID) [PMID 29229926]; RICTOR (BioGRID) [PMID 33961781]; RNF220 (IntAct/BioGRID) [PMID 28514442, 33961781]; RPIA (IntAct/BioGRID) [PMID 28514442, 33961781]; RRP12 (IntAct/BioGRID) [PMID 28514442]; SELENON (IntAct/BioGRID) [PMID 28514442, 33961781]; SNRNP27 (IntAct/BioGRID) [PMID 28514442, 33961781]; STXBP2 (BioGRID) [PMID 33961781]; TCP1 (IntAct/BioGRID) [PMID 28514442, 33961781]; TMEM263 (BioGRID) [PMID 33961781]; TMEM266 (BioGRID) [PMID 33961781]; TRIM65 (BioGRID) [PMID 33961781].
WDR5B interacts with TUBA1A (BioGRID) [PMID 33961781]; TUBA1C (BioGRID) [PMID 33961781]; TUBB8 (BioGRID) [PMID 33961781]; TXN (BioGRID) [PMID 37689310]; WDR5 (BioGRID) [PMID 17041588, 33961781]; WDR6 (BioGRID) [PMID 33961781]; ZNRF2 (IntAct/BioGRID) [PMID 28514442, 33961781].
WDR5B is in a complex with CUL4A (CORUM) [PMID 17041588]; DDB1 (CORUM) [PMID 17041588].